Organism: Saccharomyces cerevisiae S288C
Source: Gene Ontology annotations
Aspect: biological process
Evidence codes: IBA biological aspect of ancestor

Genes annotated directly (1):
- PSF1 (DNA replication protein PSF1): involved in, IBA

GO term: DNA strand elongation involved in mitotic DNA replication
Any DNA strand elongation involved in mitotic cell cycle DNA replication.
Identifier: GO:1902983
Synonyms: DNA strand elongation involved in mitotic cell cycle DNA replication
Parent terms: is a DNA strand elongation involved in nuclear cell cycle DNA replication; is a mitotic cell cycle process; part of mitotic DNA replication
